Infantile convulsions and paroxysmal choreoathetosis familial
Homo sapiens, Enrichr library Rare Diseases AutoRIF Gene Lists

Set type: genes associated with a disease
Resource: https://amp.pharm.mssm.edu/geneshot/

Genes (14):
NAV1, PRRT2, KCNQ2, SLC2A1, UPF1, HHAT, PNKD, KCNQ3, SCN8A, SPN, SCN2A, SLC5A11, KCNA1, PDC
